# mir-663

Organism: Homo sapiens
Source: miEAA, miRBase Family precursor

microRNAs (2):
- hsa-mir-663a
- hsa-mir-663b
